smn-sm protein complex
Homo sapiens, Harmonizome dataset COMPARTMENTS Text-mining Protein Localization Evidence Scores

A protein complex formed by the association of several methylated Sm proteins with the SMN complex; the latter contains the survival motor neuron (SMN) protein and at least eight additional integral components, including the Gemin2-8 and unrip proteins; additional proteins, including galectin-1 and galectin-3, are also found in the SMN-SM complex. The SMN-Sm complex is involved in spliceosomal snRNP assembly in the cytoplasm. (Gene Ontology, GO_0034719)

Set type: cellular component
Association: protein-cellular component associations from automated text-mining of biomedical literature
Measurement: association by text-mining

Genes (3):
- GEMIN4 (gem nuclear organelle associated protein 4)
- DDX20 (DEAD-box helicase 20)
- SMN2 (survival of motor neuron 2, centromeric)
